# AAUGGUG

Organism: Gallus gallus
Source: miEAA, miRBase Seed family mature

microRNAs (1):
gga-miR-3530-3p
